GRHL3 (grainyhead like transcription factor 3) (part 3 of 6)
Homo sapiens, GTRD 20.06

Method: at least one ChIP-seq meta-cluster of the factor in the promoter, -1000 to +100 bp from the transcription start site

Bound genes, continued:
ENSG00000239523, ENSG00000239539, ENSG00000239569, ENSG00000239614, ENSG00000239809, ENSG00000239881, ENSG00000239911, ENSG00000239941, ENSG00000239969, ENSG00000240002, ENSG00000240006, ENSG00000240429, ENSG00000240477, ENSG00000240652, ENSG00000240761, ENSG00000240793, ENSG00000240875, ENSG00000241095, ENSG00000241134, ENSG00000241143, ENSG00000241318, ENSG00000241411, ENSG00000241439, ENSG00000241499, ENSG00000241532,
ENSG00000241572, ENSG00000241622, ENSG00000241859, ENSG00000241889, ENSG00000241946, ENSG00000241947, ENSG00000241990, ENSG00000242073, ENSG00000242151, ENSG00000242162, ENSG00000242242, ENSG00000242352, ENSG00000242358, ENSG00000242411, ENSG00000242440, ENSG00000242686, ENSG00000242687, ENSG00000242756, ENSG00000242759, ENSG00000242908, ENSG00000242953, ENSG00000242960, ENSG00000242992, ENSG00000243024, ENSG00000243085,
ENSG00000243347, ENSG00000243479, ENSG00000243501, ENSG00000243679, ENSG00000243766, ENSG00000243915, ENSG00000243974, ENSG00000243981, ENSG00000243993, ENSG00000244036, ENSG00000244153, ENSG00000244239, ENSG00000244300, ENSG00000244301, ENSG00000244490, ENSG00000244513, ENSG00000244560, ENSG00000244604, ENSG00000244627, ENSG00000244649, ENSG00000244717, ENSG00000244879, ENSG00000245281, ENSG00000245322, ENSG00000245526,
ENSG00000245552, ENSG00000245662, ENSG00000245694, ENSG00000245768, ENSG00000245904, ENSG00000246095, ENSG00000246203, ENSG00000246250, ENSG00000246263, ENSG00000246323, ENSG00000246451, ENSG00000246560, ENSG00000246627, ENSG00000246877, ENSG00000246889, ENSG00000247199, ENSG00000247317, ENSG00000247381, ENSG00000247699, ENSG00000247735, ENSG00000248050, ENSG00000248092, ENSG00000248118, ENSG00000248121, ENSG00000248127,
ENSG00000248138, ENSG00000248235, ENSG00000248275, ENSG00000248334, ENSG00000248337, ENSG00000248394, ENSG00000248444, ENSG00000248452, ENSG00000248521, ENSG00000248532, ENSG00000248587, ENSG00000248590, ENSG00000248613, ENSG00000248727, ENSG00000248739, ENSG00000248767, ENSG00000248840, ENSG00000248861, ENSG00000248925, ENSG00000248955, ENSG00000248999, ENSG00000249013, ENSG00000249014, ENSG00000249028, ENSG00000249079,
ENSG00000249116, ENSG00000249129, ENSG00000249149, ENSG00000249152, ENSG00000249212, ENSG00000249240, ENSG00000249249, ENSG00000249257, ENSG00000249266, ENSG00000249319, ENSG00000249330, ENSG00000249333, ENSG00000249345, ENSG00000249359, ENSG00000249360, ENSG00000249367, ENSG00000249421, ENSG00000249494, ENSG00000249599, ENSG00000249650, ENSG00000249673, ENSG00000249738, ENSG00000249740, ENSG00000249741, ENSG00000249768,
ENSG00000249786, ENSG00000249790, ENSG00000249846, ENSG00000249852, ENSG00000249898, ENSG00000249947, ENSG00000249973, ENSG00000249996, ENSG00000250016, ENSG00000250030, ENSG00000250031, ENSG00000250039, ENSG00000250159, ENSG00000250202, ENSG00000250222, ENSG00000250299, ENSG00000250300, ENSG00000250316, ENSG00000250329, ENSG00000250339, ENSG00000250343, ENSG00000250385, ENSG00000250393, ENSG00000250417, ENSG00000250432,
ENSG00000250448, ENSG00000250517, ENSG00000250536, ENSG00000250538, ENSG00000250540, ENSG00000250600, ENSG00000250609, ENSG00000250613, ENSG00000250644, ENSG00000250654, ENSG00000250677, ENSG00000250684, ENSG00000250692, ENSG00000250711, ENSG00000250727, ENSG00000250762, ENSG00000250767, ENSG00000250770, ENSG00000250825, ENSG00000250850, ENSG00000250853, ENSG00000250890, ENSG00000250900, ENSG00000250914, ENSG00000250923,
ENSG00000250933, ENSG00000250962, ENSG00000250966, ENSG00000250972, ENSG00000250979, ENSG00000251061, ENSG00000251107, ENSG00000251108, ENSG00000251112, ENSG00000251151, ENSG00000251203, ENSG00000251204, ENSG00000251273, ENSG00000251322, ENSG00000251333, ENSG00000251396, ENSG00000251405, ENSG00000251450, ENSG00000251452, ENSG00000251467, ENSG00000251535, ENSG00000251539, ENSG00000251583, ENSG00000251593, ENSG00000251604,
ENSG00000251670, ENSG00000252139, ENSG00000252192, ENSG00000253072, ENSG00000253100, ENSG00000253125, ENSG00000253126, ENSG00000253213, ENSG00000253218, ENSG00000253224, ENSG00000253288, ENSG00000253320, ENSG00000253422, ENSG00000253477, ENSG00000253483, ENSG00000253507, ENSG00000253528, ENSG00000253541, ENSG00000253549, ENSG00000253552, ENSG00000253553, ENSG00000253563, ENSG00000253569, ENSG00000253582, ENSG00000253603,
ENSG00000253606, ENSG00000253618, ENSG00000253633, ENSG00000253669, ENSG00000253688, ENSG00000253695, ENSG00000253697, ENSG00000253720, ENSG00000253785, ENSG00000253798, ENSG00000253799, ENSG00000253908, ENSG00000253919, ENSG00000253921, ENSG00000253929, ENSG00000253954, ENSG00000253963, ENSG00000254010, ENSG00000254013, ENSG00000254027, ENSG00000254064, ENSG00000254067, ENSG00000254114, ENSG00000254140, ENSG00000254190,
ENSG00000254195, ENSG00000254271, ENSG00000254286, ENSG00000254294, ENSG00000254320, ENSG00000254332, ENSG00000254333, ENSG00000254367, ENSG00000254396, ENSG00000254406, ENSG00000254479, ENSG00000254481, ENSG00000254483, ENSG00000254500, ENSG00000254502, ENSG00000254518, ENSG00000254547, ENSG00000254553, ENSG00000254554, ENSG00000254590, ENSG00000254610, ENSG00000254635, ENSG00000254670, ENSG00000254677, ENSG00000254678,
ENSG00000254680, ENSG00000254706, ENSG00000254728, ENSG00000254732, ENSG00000254762, ENSG00000254779, ENSG00000254780, ENSG00000254785, ENSG00000254791, ENSG00000254854, ENSG00000254855, ENSG00000254860, ENSG00000254924, ENSG00000254973, ENSG00000254984, ENSG00000255027, ENSG00000255033, ENSG00000255050, ENSG00000255091, ENSG00000255109, ENSG00000255111, ENSG00000255136, ENSG00000255138, ENSG00000255139, ENSG00000255145,
ENSG00000255182, ENSG00000255198, ENSG00000255236, ENSG00000255254, ENSG00000255270, ENSG00000255292, ENSG00000255293, ENSG00000255313, ENSG00000255330, ENSG00000255439, ENSG00000255513, ENSG00000255517, ENSG00000255533, ENSG00000255551, ENSG00000255568, ENSG00000255575, ENSG00000255581, ENSG00000255585, ENSG00000255595, ENSG00000255642, ENSG00000255730, ENSG00000255734, ENSG00000255807, ENSG00000255819, ENSG00000255838,
ENSG00000255864, ENSG00000255866, ENSG00000255872, ENSG00000255875, ENSG00000255883, ENSG00000255892, ENSG00000255900, ENSG00000255909, ENSG00000255916, ENSG00000255921, ENSG00000255949, ENSG00000255992, ENSG00000256028, ENSG00000256073, ENSG00000256159, ENSG00000256167, ENSG00000256209, ENSG00000256221, ENSG00000256377, ENSG00000256379, ENSG00000256407, ENSG00000256450, ENSG00000256566, ENSG00000256594, ENSG00000256615,
ENSG00000256632, ENSG00000256704, ENSG00000256779, ENSG00000256825, ENSG00000256861, ENSG00000256902, ENSG00000256913, ENSG00000256925, ENSG00000256948, ENSG00000256951, ENSG00000256982, ENSG00000257052, ENSG00000257135, ENSG00000257155, ENSG00000257157, ENSG00000257199, ENSG00000257252, ENSG00000257319, ENSG00000257327, ENSG00000257341, ENSG00000257384, ENSG00000257390, ENSG00000257405, ENSG00000257433, ENSG00000257477,
ENSG00000257489, ENSG00000257520, ENSG00000257564, ENSG00000257582, ENSG00000257599, ENSG00000257622, ENSG00000257649, ENSG00000257666, ENSG00000257830, ENSG00000257839, ENSG00000257878, ENSG00000257883, ENSG00000257921, ENSG00000257935, ENSG00000258017, ENSG00000258033, ENSG00000258048, ENSG00000258072, ENSG00000258077, ENSG00000258128, ENSG00000258175, ENSG00000258186, ENSG00000258212, ENSG00000258233, ENSG00000258253,
ENSG00000258290, ENSG00000258300, ENSG00000258384, ENSG00000258411, ENSG00000258415, ENSG00000258457, ENSG00000258469, ENSG00000258482, ENSG00000258507, ENSG00000258539, ENSG00000258569, ENSG00000258611, ENSG00000258633, ENSG00000258656, ENSG00000258658, ENSG00000258674, ENSG00000258679, ENSG00000258689, ENSG00000258691, ENSG00000258728, ENSG00000258748, ENSG00000258754, ENSG00000258777, ENSG00000258785, ENSG00000258887,
ENSG00000258924, ENSG00000258959, ENSG00000258967, ENSG00000258971, ENSG00000258982, ENSG00000258990, ENSG00000259003, ENSG00000259010, ENSG00000259032, ENSG00000259047, ENSG00000259059, ENSG00000259060, ENSG00000259066, ENSG00000259098, ENSG00000259132, ENSG00000259144, ENSG00000259148, ENSG00000259161, ENSG00000259164, ENSG00000259171, ENSG00000259205, ENSG00000259217, ENSG00000259251, ENSG00000259257, ENSG00000259275,
ENSG00000259308, ENSG00000259316, ENSG00000259319, ENSG00000259341, ENSG00000259346, ENSG00000259347, ENSG00000259349, ENSG00000259353, ENSG00000259363, ENSG00000259404, ENSG00000259424, ENSG00000259434, ENSG00000259461, ENSG00000259464, ENSG00000259475, ENSG00000259493, ENSG00000259531, ENSG00000259557, ENSG00000259577, ENSG00000259585, ENSG00000259592, ENSG00000259603, ENSG00000259609, ENSG00000259630, ENSG00000259657,
ENSG00000259699, ENSG00000259717, ENSG00000259725, ENSG00000259738, ENSG00000259753, ENSG00000259755, ENSG00000259781, ENSG00000259788, ENSG00000259827, ENSG00000259843, ENSG00000259846, ENSG00000259863, ENSG00000259867, ENSG00000259910, ENSG00000259917, ENSG00000259923, ENSG00000259929, ENSG00000259943, ENSG00000259970, ENSG00000259983, ENSG00000259996, ENSG00000260000, ENSG00000260005, ENSG00000260007, ENSG00000260036,
ENSG00000260051, ENSG00000260057, ENSG00000260081, ENSG00000260082, ENSG00000260093, ENSG00000260101, ENSG00000260103, ENSG00000260148, ENSG00000260165, ENSG00000260219, ENSG00000260233, ENSG00000260281, ENSG00000260282, ENSG00000260285, ENSG00000260308, ENSG00000260318, ENSG00000260340, ENSG00000260347, ENSG00000260382, ENSG00000260403, ENSG00000260411, ENSG00000260413, ENSG00000260430, ENSG00000260475, ENSG00000260493,
ENSG00000260519, ENSG00000260521, ENSG00000260537, ENSG00000260549, ENSG00000260565, ENSG00000260572, ENSG00000260584, ENSG00000260641, ENSG00000260657, ENSG00000260658, ENSG00000260668, ENSG00000260702, ENSG00000260714, ENSG00000260742, ENSG00000260778, ENSG00000260782, ENSG00000260870, ENSG00000260882, ENSG00000260889, ENSG00000260892, ENSG00000260899, ENSG00000260905, ENSG00000260908, ENSG00000260924, ENSG00000260932,
ENSG00000260944, ENSG00000260992, ENSG00000261067, ENSG00000261071, ENSG00000261130, ENSG00000261147, ENSG00000261202, ENSG00000261220, ENSG00000261226, ENSG00000261239, ENSG00000261242, ENSG00000261263, ENSG00000261395, ENSG00000261420, ENSG00000261423, ENSG00000261431, ENSG00000261437, ENSG00000261439, ENSG00000261448, ENSG00000261461, ENSG00000261485, ENSG00000261487, ENSG00000261514, ENSG00000261553, ENSG00000261559,
ENSG00000261575, ENSG00000261595, ENSG00000261608, ENSG00000261614, ENSG00000261647, ENSG00000261717, ENSG00000261719, ENSG00000261793, ENSG00000261804, ENSG00000261810, ENSG00000261882, ENSG00000261884, ENSG00000261886, ENSG00000262099, ENSG00000262304, ENSG00000262402, ENSG00000262481, ENSG00000262583, ENSG00000262633, ENSG00000262660, ENSG00000262670, ENSG00000262879, ENSG00000262903, ENSG00000262920, ENSG00000263017,
ENSG00000263125, ENSG00000263146, ENSG00000263212, ENSG00000263219, ENSG00000263293, ENSG00000263366, ENSG00000263551, ENSG00000263620, ENSG00000263627, ENSG00000263884, ENSG00000263917, ENSG00000263958, ENSG00000264058, ENSG00000264070, ENSG00000264148, ENSG00000264150, ENSG00000264187, ENSG00000264296, ENSG00000264300, ENSG00000264443, ENSG00000264538, ENSG00000264570, ENSG00000264589, ENSG00000264668, ENSG00000264699,
ENSG00000264714, ENSG00000264845, ENSG00000264860, ENSG00000264943, ENSG00000264970, ENSG00000265008, ENSG00000265028, ENSG00000265099, ENSG00000265136, ENSG00000265179, ENSG00000265356, ENSG00000265428, ENSG00000265451, ENSG00000265574, ENSG00000265614, ENSG00000265690, ENSG00000265853, ENSG00000265888, ENSG00000265982, ENSG00000266013, ENSG00000266079, ENSG00000266120, ENSG00000266202, ENSG00000266302, ENSG00000266364,
ENSG00000266441, ENSG00000266448, ENSG00000266486, ENSG00000266575, ENSG00000266648, ENSG00000266718, ENSG00000266865, ENSG00000266885, ENSG00000266905, ENSG00000266929, ENSG00000266933, ENSG00000266950, ENSG00000266988, ENSG00000266994, ENSG00000267036, ENSG00000267048, ENSG00000267059, ENSG00000267097, ENSG00000267101, ENSG00000267110, ENSG00000267121, ENSG00000267125, ENSG00000267129, ENSG00000267142, ENSG00000267147,
ENSG00000267153, ENSG00000267157, ENSG00000267184, ENSG00000267228, ENSG00000267261, ENSG00000267278, ENSG00000267280, ENSG00000267282, ENSG00000267287, ENSG00000267303, ENSG00000267312, ENSG00000267322, ENSG00000267334, ENSG00000267336, ENSG00000267348, ENSG00000267352, ENSG00000267395, ENSG00000267418, ENSG00000267426, ENSG00000267477, ENSG00000267533, ENSG00000267552, ENSG00000267559, ENSG00000267570, ENSG00000267592,
ENSG00000267594, ENSG00000267598, ENSG00000267611, ENSG00000267629, ENSG00000267640, ENSG00000267642, ENSG00000267648, ENSG00000267676, ENSG00000267681, ENSG00000267691, ENSG00000267699, ENSG00000267737, ENSG00000267742, ENSG00000267751, ENSG00000267767, ENSG00000267768, ENSG00000267773, ENSG00000267778, ENSG00000267786, ENSG00000267852, ENSG00000267905, ENSG00000267924, ENSG00000267986, ENSG00000268049, ENSG00000268061,
ENSG00000268140, ENSG00000268148, ENSG00000268153, ENSG00000268173, ENSG00000268230, ENSG00000268266, ENSG00000268279, ENSG00000268361, ENSG00000268364, ENSG00000268434, ENSG00000268473, ENSG00000268564, ENSG00000268575, ENSG00000268614, ENSG00000268643, ENSG00000268723, ENSG00000268729, ENSG00000268744, ENSG00000268751, ENSG00000268797, ENSG00000268823, ENSG00000268903, ENSG00000268942, ENSG00000268992, ENSG00000269095,
ENSG00000269118, ENSG00000269139, ENSG00000269148, ENSG00000269151, ENSG00000269303, ENSG00000269304, ENSG00000269321, ENSG00000269403, ENSG00000269469, ENSG00000269471, ENSG00000269495, ENSG00000269516, ENSG00000269547, ENSG00000269590, ENSG00000269737, ENSG00000269755, ENSG00000269761, ENSG00000269800, ENSG00000269848, ENSG00000269961, ENSG00000270024, ENSG00000270177, ENSG00000270228, ENSG00000270257, ENSG00000270299,
ENSG00000270335, ENSG00000270344, ENSG00000270385, ENSG00000270405, ENSG00000270412, ENSG00000270419, ENSG00000270427, ENSG00000270434, ENSG00000270532, ENSG00000270570, ENSG00000270588, ENSG00000270593, ENSG00000270598, ENSG00000270604, ENSG00000270607, ENSG00000270614, ENSG00000270632, ENSG00000270655, ENSG00000270705, ENSG00000270745, ENSG00000270754, ENSG00000270761, ENSG00000270766, ENSG00000270780, ENSG00000270788,
ENSG00000270799, ENSG00000270839, ENSG00000270842, ENSG00000270876, ENSG00000270889, ENSG00000270929, ENSG00000270960, ENSG00000270982, ENSG00000270993, ENSG00000271022, ENSG00000271040, ENSG00000271099, ENSG00000271101, ENSG00000271114, ENSG00000271119, ENSG00000271173, ENSG00000271180, ENSG00000271190, ENSG00000271192, ENSG00000271200, ENSG00000271309, ENSG00000271335, ENSG00000271340, ENSG00000271355, ENSG00000271365,
ENSG00000271370, ENSG00000271378, ENSG00000271380, ENSG00000271443, ENSG00000271466, ENSG00000271474, ENSG00000271581, ENSG00000271652, ENSG00000271707, ENSG00000271711, ENSG00000271714, ENSG00000271727, ENSG00000271741, ENSG00000271784, ENSG00000271855, ENSG00000271857, ENSG00000271888, ENSG00000271938, ENSG00000271949, ENSG00000271991, ENSG00000272057, ENSG00000272078, ENSG00000272081, ENSG00000272086, ENSG00000272135,
ENSG00000272139, ENSG00000272145, ENSG00000272146, ENSG00000272154, ENSG00000272172, ENSG00000272180, ENSG00000272205, ENSG00000272259, ENSG00000272273, ENSG00000272282, ENSG00000272297, ENSG00000272384, ENSG00000272410, ENSG00000272438, ENSG00000272502, ENSG00000272524, ENSG00000272525, ENSG00000272556, ENSG00000272562, ENSG00000272639, ENSG00000272657, ENSG00000272663, ENSG00000272677, ENSG00000272679, ENSG00000272692,
ENSG00000272710, ENSG00000272734, ENSG00000272741, ENSG00000272752, ENSG00000272762, ENSG00000272772, ENSG00000272801, ENSG00000272815, ENSG00000272888, ENSG00000272894, ENSG00000272896, ENSG00000272897, ENSG00000272916, ENSG00000272921, ENSG00000272931, ENSG00000272933, ENSG00000272980, ENSG00000273004, ENSG00000273025, ENSG00000273047, ENSG00000273066, ENSG00000273084, ENSG00000273106, ENSG00000273129, ENSG00000273137,
ENSG00000273142, ENSG00000273151, ENSG00000273154, ENSG00000273179, ENSG00000273184, ENSG00000273189, ENSG00000273217, ENSG00000273249, ENSG00000273269, ENSG00000273270, ENSG00000273291, ENSG00000273341, ENSG00000273433, ENSG00000273472, ENSG00000273485, ENSG00000273512, ENSG00000273596, ENSG00000273677, ENSG00000273720, ENSG00000273784, ENSG00000273796, ENSG00000273800, ENSG00000273812, ENSG00000273904, ENSG00000273908,
ENSG00000273961, ENSG00000273998, ENSG00000274167, ENSG00000274245, ENSG00000274259, ENSG00000274269, ENSG00000274310, ENSG00000274322, ENSG00000274430, ENSG00000274468, ENSG00000274471, ENSG00000274481, ENSG00000274547, ENSG00000274605, ENSG00000274647, ENSG00000274760, ENSG00000274798, ENSG00000274874, ENSG00000274884, ENSG00000274915, ENSG00000275017, ENSG00000275103, ENSG00000275130, ENSG00000275198, ENSG00000275372,
ENSG00000275468, ENSG00000275559, ENSG00000275589, ENSG00000275592, ENSG00000275613, ENSG00000275630, ENSG00000275646, ENSG00000275756, ENSG00000275839, ENSG00000275939, ENSG00000275945, ENSG00000275948, ENSG00000275956, ENSG00000276064, ENSG00000276087, ENSG00000276089, ENSG00000276116, ENSG00000276141, ENSG00000276179, ENSG00000276210, ENSG00000276397, ENSG00000276412, ENSG00000276418, ENSG00000276431, ENSG00000276530,
ENSG00000276538, ENSG00000276570, ENSG00000276609, ENSG00000276722, ENSG00000276763, ENSG00000276784, ENSG00000276805, ENSG00000276859, ENSG00000276868, ENSG00000276958, ENSG00000276963, ENSG00000276991, ENSG00000277013, ENSG00000277108, ENSG00000277112, ENSG00000277119, ENSG00000277142, ENSG00000277227, ENSG00000277269, ENSG00000277288, ENSG00000277357, ENSG00000277413, ENSG00000277460, ENSG00000277502, ENSG00000277511,
ENSG00000277524, ENSG00000277553, ENSG00000277572, ENSG00000277576, ENSG00000277598, ENSG00000277599, ENSG00000277602, ENSG00000277705, ENSG00000277782, ENSG00000277830, ENSG00000277878, ENSG00000278013, ENSG00000278050, ENSG00000278106, ENSG00000278200, ENSG00000278333, ENSG00000278334, ENSG00000278380, ENSG00000278694, ENSG00000278778, ENSG00000278813, ENSG00000278822, ENSG00000278915, ENSG00000278922, ENSG00000278934,
ENSG00000278952, ENSG00000278966, ENSG00000278982, ENSG00000278986, ENSG00000278999, ENSG00000279007, ENSG00000279035, ENSG00000279063, ENSG00000279073, ENSG00000279075, ENSG00000279084, ENSG00000279128, ENSG00000279136, ENSG00000279161, ENSG00000279164, ENSG00000279172, ENSG00000279174, ENSG00000279212, ENSG00000279222, ENSG00000279257, ENSG00000279259, ENSG00000279283, ENSG00000279295, ENSG00000279296, ENSG00000279306,
ENSG00000279326, ENSG00000279329, ENSG00000279363, ENSG00000279382, ENSG00000279393, ENSG00000279413, ENSG00000279441, ENSG00000279444, ENSG00000279446, ENSG00000279453, ENSG00000279480, ENSG00000279487, ENSG00000279491, ENSG00000279495, ENSG00000279504, ENSG00000279539, ENSG00000279568, ENSG00000279572, ENSG00000279584, ENSG00000279599, ENSG00000279605, ENSG00000279609, ENSG00000279611, ENSG00000279613, ENSG00000279628,
ENSG00000279631, ENSG00000279673, ENSG00000279691, ENSG00000279698, ENSG00000279703, ENSG00000279730, ENSG00000279748, ENSG00000279753, ENSG00000279781, ENSG00000279799, ENSG00000279809, ENSG00000279813, ENSG00000279827, ENSG00000279844, ENSG00000279877, ENSG00000279879, ENSG00000279901, ENSG00000279905, ENSG00000279925, ENSG00000279930, ENSG00000279942, ENSG00000279956, ENSG00000279986, ENSG00000280027, ENSG00000280040,
ENSG00000280087, ENSG00000280116, ENSG00000280121, ENSG00000280129, ENSG00000280132, ENSG00000280161, ENSG00000280163, ENSG00000280168, ENSG00000280186, ENSG00000280187, ENSG00000280194, ENSG00000280233, ENSG00000280239, ENSG00000280243, ENSG00000280255, ENSG00000280257, ENSG00000280260, ENSG00000280262, ENSG00000280287, ENSG00000280302, ENSG00000280303, ENSG00000280331, ENSG00000280355, ENSG00000280363, ENSG00000280367,
ENSG00000280407, ENSG00000280408, ENSG00000280414, ENSG00000280417, ENSG00000280426, ENSG00000280446, ENSG00000280494, ENSG00000280530, ENSG00000280607, ENSG00000280675, ENSG00000280717, ENSG00000280852, ENSG00000280890, ENSG00000280893, ENSG00000280916, ENSG00000280987, ENSG00000281348, ENSG00000281359, ENSG00000281501, ENSG00000281548, ENSG00000281620, ENSG00000281676, ENSG00000281937, ENSG00000281941, ENSG00000282278,
ENSG00000282413, ENSG00000282501, ENSG00000282502, ENSG00000282527, ENSG00000282728, ENSG00000282827, ENSG00000282840, ENSG00000282870, ENSG00000282922, ENSG00000282940, ENSG00000282968, ENSG00000282995, ENSG00000282996, ENSG00000283010, ENSG00000283023, ENSG00000283057, ENSG00000283117, ENSG00000283123, ENSG00000283138, ENSG00000283143, ENSG00000283151, ENSG00000283182, ENSG00000283189, ENSG00000283208, ENSG00000283224,
ENSG00000283229, ENSG00000283233, ENSG00000283277, ENSG00000283283, ENSG00000283321, ENSG00000283328, ENSG00000283396, ENSG00000283411, ENSG00000283430, ENSG00000283515, ENSG00000283529, ENSG00000283577, ENSG00000283619, ENSG00000283635, ENSG00000283663, ENSG00000283686, ENTPD1, ENTPD1-AS1, ENTPD2, ENTPD3, ENTPD4, ENTPD5, ENTPD6, ENTPD8, ENTR1,
ENTREP2, ENTREP3, EOGT, EP300, EP400, EP400P1, EPAS1, EPB41, EPB41L1, EPB41L2, EPB41L3, EPB41L4A, EPB41L4A-DT, EPB41L4B, EPB41L5, EPC2, EPCIP-AS1, EPDR1, EPHA1, EPHA10, EPHA2, EPHA5, EPHA5-AS1, EPHA6, EPHA7,
EPHA8, EPHB1, EPHB3, EPHB4, EPHX1, EPHX2, EPHX3, EPHX4, EPIST, EPM2A, EPM2A-DT, EPN1, EPN2, EPN3, EPO, EPOR, EPPK1, EPRS1, EPS15L1, EPS8, EPS8L1, EPS8L2, ERAP1, ERBB2, ERBB3,
ERBB4, ERBIN, ERC1, ERC2, ERCC1, ERCC2, ERCC3, ERCC4, ERCC6, ERCC6L, ERCC6L2, ERCC6L2-AS1, ERCC8, EREG, ERF, ERFE, ERG, ERGIC1, ERGIC3, ERI1, ERI2, ERICH1, ERICH3, ERICH6-AS1, ERLIN1,
ERMAP, ERMARD, ERMP1, ERN1, ERN2, ERO1A, ERP29, ERRFI1, ERVK3-1, ESAM, ESAM-AS1, ESD, ESPL1, ESPN, ESPNL, ESR1, ESR2, ESRP1, ESRP2, ESRRA, ESRRB, ESRRG, ESYT1, ETF1, ETFA,
ETFDH, ETHE1, ETNK1, ETNK1-DT, ETNK2, ETNPPL, ETS1, ETS2, ETV2, ETV3, ETV4, ETV5, ETV6, ETV7, EVA1C, EVC2, EVI5, EVI5L, EVL, EVX1, EVX1-AS, EWSAT1, EWSR1, EXD1, EXD3,
EXOC2, EXOC3, EXOC3L4, EXOC5, EXOC5P1, EXOC6, EXOC7, EXOC8, EXOSC1, EXOSC3, EXOSC4, EXOSC5, EXOSC7, EXOSC8, EXT1, EXT2, EXTL2, EXTL3, EXTL3-AS1, EYA1, EYA3, EYA4, EZH1, EZH2, EZR,
F10-AS1, F11-AS1, F12, F2R, F2RL1, F2RL3, F3, F5, F7, FA2H, FAAH, FAAP100, FAAP20, FABP3, FABP5, FABP6, FADD, FADS1, FADS2, FADS3, FAF1, FAF2, FAH, FAIM2, FAM107A,
FAM107B, FAM110A, FAM110B, FAM110C, FAM111A, FAM114A1, FAM117A, FAM117B, FAM120A, FAM120AOS, FAM120B, FAM120C, FAM124A, FAM131A, FAM131B, FAM131B-AS2, FAM131C, FAM133A, FAM133B, FAM135A, FAM135A-AS1, FAM135B, FAM13A, FAM13B, FAM13C,
FAM149A, FAM149B1, FAM151B, FAM151B-DT, FAM153CP, FAM161A, FAM161B, FAM162A, FAM162B, FAM167A, FAM168A, FAM169A, FAM170B-AS1, FAM171A1, FAM171A2, FAM171B, FAM174A-DT, FAM174B, FAM174C, FAM178B, FAM180A, FAM181B, FAM184A, FAM184B, FAM185A,
FAM187A, FAM187B2P, FAM193A, FAM193B, FAM197Y6, FAM199X, FAM20C, FAM217B, FAM218A, FAM219B, FAM21EP, FAM220A, FAM221A, FAM222A, FAM222B, FAM227A, FAM227B, FAM228A, FAM228B, FAM229A, FAM230C, FAM234A, FAM234B, FAM237A, FAM237B,
FAM240C, FAM241B, FAM24B, FAM3A, FAM3B, FAM3C, FAM41C, FAM43A, FAM47E, FAM47E-STBD1, FAM50A, FAM53A, FAM76A, FAM78A, FAM78B, FAM81A, FAM81B, FAM86C1P, FAM86DP, FAM86EP, FAM86FP, FAM86HP, FAM86JP, FAM86KP, FAM87A,
FAM89A, FAM90A10P, FAM91A1, FAM9A, FAM9C, FAN1, FANCA, FANCD2, FANCD2OS, FANCE, FANCG, FANCI, FANK1, FAR1, FAR2, FAR2P2, FARP1, FARP2, FARS2, FARS2-AS1, FARSA, FAS, FASN, FASTK, FASTKD3,
FAT1, FAT4, FAU, FAUP3, FAXC, FBF1, FBH1, FBL, FBLN1, FBLN2, FBLN5, FBLN7, FBN1, FBN1-DT, FBN2, FBN3, FBRS, FBRSL1, FBXL14, FBXL15, FBXL16, FBXL17, FBXL18, FBXL19, FBXL19-AS1,
FBXL2, FBXL20, FBXL6, FBXL8, FBXO10, FBXO11, FBXO15, FBXO17, FBXO2, FBXO21, FBXO22, FBXO24, FBXO27, FBXO3, FBXO31, FBXO32, FBXO33, FBXO34, FBXO34-AS1, FBXO36, FBXO38, FBXO39, FBXO4, FBXO41, FBXO42,
FBXO43, FBXO44, FBXO48, FBXO5, FBXO6, FBXO7, FBXO9, FBXW11, FBXW2, FBXW4P1, FBXW5, FBXW7, FBXW8, FCAMR, FCGRT, FCHO1, FCHSD2, FCMR, FCN3, FCRLB, FCSK, FDFT1, FDX2, FDXR, FECH,
FEM1AP2, FEM1B, FENDRR, FER, FER1L4, FERMT1, FERMT2, FERMT3, FES, FEV, FEZ2, FEZF1, FEZF1-AS1, FFAR1, FFAR2, FFAR4, FGD3, FGD4, FGD5P1, FGD6, FGF11, FGF12, FGF14-AS2, FGF14-IT1, FGF18,
FGF19, FGF20, FGF22, FGF3, FGF6, FGF8, FGF9, FGFR1, FGFR1OP2, FGFR2, FGFR3, FGFR3P2, FGFR4, FGFRL1, FGGY, FGR, FH, FHAD1, FHDC1, FHIP1A, FHIP1B, FHIP2B, FHL1P1, FHL2, FHOD1,
FHOD3, FIBCD1, FIBIN, FICD, FIG4, FIGLA, FIGN, FIGNL1, FIGNL2-DT, FILIP1L, FIP1L1, FIRRM, FITM2, FIZ1, FJX1, FKBP10, FKBP11, FKBP15, FKBP1A, FKBP1B, FKBP1C, FKBP4P6, FKBP6, FKBP7, FKBP8,
FKRP, FLACC1, FLCN, FLG-AS1, FLI1, FLII, FLJ13224, FLJ30679, FLJ33534, FLJ38576, FLNA, FLNB, FLNC, FLOT1, FLOT2, FLRT2, FLRT2-AS1, FLT1, FLT3, FLT3LG, FLT4, FLVCR1, FLVCR1-DT, FLVCR2, FLYWCH1,
FLYWCH1-AS1, FLYWCH1P1, FLYWCH2, FMC1, FMC1-LUC7L2, FMN2, FMNL1, FMNL1-AS1, FMNL3, FN1, FN3K, FN3KRP, FNBP1L, FNBP4, FNDC1-IT1, FNDC10, FNDC11, FNDC3A, FNDC3B, FNDC4, FNDC5, FNIP1, FNIP2, FNTA, FO704657.1,
FOCAD, FOCAD-AS1, FOLH1, FOS, FOSB, FOSL2, FOXA1, FOXA2, FOXA3, FOXB1, FOXB2, FOXC1, FOXC2, FOXD3, FOXD3-AS1, FOXE1, FOXF1, FOXF2-DT, FOXH1, FOXI1, FOXJ1, FOXK1, FOXK2, FOXL2, FOXL2NB
